GO0032039 integrator complex
Mus musculus, miEAA, miRWalk GO mature

microRNAs (4):
- mmu-miR-124-3p
- mmu-miR-340-5p
- mmu-miR-451a
- mmu-miR-7b-5p
